NXT1
Homo sapiens, miEAA, miRTarBase mature

microRNAs (4):
hsa-miR-331-3p, hsa-miR-128-3p, hsa-miR-320a-3p, hsa-miR-30a-5p
